DNA-templated transcription
Arabidopsis thaliana, Gene Ontology annotations

The synthesis of an RNA transcript from a DNA template.

Identifier: GO:0006351
Synonyms: DNA-dependent transcription; transcription, DNA-dependent; transcription, DNA-templated
Parent terms: is a RNA biosynthetic process; part of gene expression
Child terms with annotated genes: transcription by RNA polymerase IV (3); DNA-templated transcription initiation (105); DNA-templated transcription termination (14); DNA-templated transcription elongation (41); transcription by RNA polymerase I (26); transcription by RNA polymerase II (117); transcription by RNA polymerase III (41); mitochondrial transcription (4); mRNA transcription (17); snRNA transcription (4); rRNA transcription (14); tRNA transcription (11); plastid transcription (16); miRNA transcription (1)
Aspect: biological process
Evidence codes: IBA biological aspect of ancestor; IDA direct assay; IEA electronic annotation; IMP mutant phenotype; TAS traceable author statement

Genes annotated directly (14):
- BEE1 (BR enhanced expression 1): acts upstream of or within, IMP PMID:23763263 | involved in, IEA
- BEE2 (BR enhanced expression 2): acts upstream of or within, IMP PMID:23763263
- BEE3 (BR enhanced expression 3): acts upstream of or within, IMP PMID:23763263 | involved in, IEA
- BIM1 (basic helix-loop-helix (bHLH) DNA-binding superfamily protein): acts upstream of or within, IMP PMID:23763263 | involved in, IEA; IBA
- BIM2 (BES1-interacting Myc-like protein 2): acts upstream of or within, IMP PMID:23763263 | involved in, IEA; IBA
- BIM3 (BES1-interacting Myc-like protein 3): acts upstream of or within, IMP PMID:23763263 | involved in, IEA; IBA
- CIB1 (cryptochrome-interacting basic-helix-loop-helix 1): acts upstream of or within, IDA PMID:18988809
- GTL1 (GT-2-like 1): acts upstream of or within, IDA PMID:21169508
- NAC050 (NAC domain containing protein 50): acts upstream of or within, IDA PMID:24045019
- NAC052 (NAC domain containing protein 52): acts upstream of or within, IDA PMID:24045019
- TOC1 (CCT motif -containing response regulator protein): involved in, TAS PMID:19286557
- UNE10 (basic helix-loop-helix (bHLH) DNA-binding superfamily protein): acts upstream of or within, IDA PMID:31732705
- WOX11 (WUSCHEL related homeobox 11): involved in, IBA
- WOX12 (WUSCHEL related homeobox 12): involved in, IBA

Genes annotated directly: involved in, IEA (270):
RPB5C, AT5G26865, AT2G42660, AT1G06923, MYB55, AT2G36026, AGL94, NAC028, AGL46, NRPB7, AT3G16350, AGL83, AT2G25640, TRFL5, NRPC2, DOG1, TRFL3, NAC044, MYB95, AT1G60300, AT5G05790, AT5G55690, TRFL6, NAC038, AGL64,
MYB40, MYB305, AT1G19040, AT5G58900, TGA10, NRPB8B, AGL102, MYBL2, AT2G33730, NAC084, SCA3, AT3G46565, AT5G16100, AT5G26630, MYB81, NAC057, NRPD2B, AT3G12977, AT1G09710, AGL87, AtMYB103, NAC103, AT1G61700, AT5G15700, AT1G74840,
AGL59, AT3G57980, AGL79, AGL76, AT4G18690, NAC074, AT3G10595, AT4G40050, GRF4, AT1G70000, NAC027, NRPB1, AT3G10760, ALY2, MYB49, GRF8, ATRPAC42, rpoA, AT1G06790, AT5G27944, GRF2, TGA9, ALY1, AT5G18037, AT5G11430,
MYB70, AT4G04605, TRFL7, MYB50, AT2G38300, MYB99, AGL58, AT1G15320, AT5G23650, NAC095, GRF9, AT1G01210, MYB43, NAC065, MYB109, MYB110, BZR1, NRPE5, GRF5, NAC097, AGL96, NAC067, MYB19, bZIP19, AT1G03280,
AT4G07950, AT1G72350, AT3G10580, AT4G18720, AGL78, MYB79, AGL77, AT5G04760, AT1G55750, NRPA2, AT1G53690, NRPE3B, NAC064, NAC020, GRF7, AGL99, MYB100, ZW2, GRF1, AGL57, AT5G04395, AT3G32090, AT4G20810, BES1, MYB67,
NAC058, NRPA1, INP1, AGL34, AT3G56520, AT5G38620, AT3G11280, MYB2, AGL67, NAC085, NAC088, TGA7, AT2G40260, AT4G31685, AT5G01200, MYB69, AGL33, AT4G20330, AT4G18660, TGA6, MYB107, MYB47, NAC048, BEH1, NRPB9A,
AT3G52250, AGL91, AGL89, MGP3, NRPB9B, AGL55, TGA4, AGL85, RPB5D, AT3G16680, AT3G13940, AT1G60380, MYB9, AT2G13960, AT3G12910, MYB4R1, AT3G03570, MYB89, NRPB12, AT3G14880, AT1G58220, NAC099, BEH3, AGL48, AGL39,
NAC011, NRPB10, rpoB, AT4G04555, AT5G49530, bZIP23, MYB68, AGL52, TRFL8, AT4G18680, AT1G18960, AT2G38090, OBF5, BZIP24, NRPE7, AT5G58340, AT4G18650, MYB116, NRPB8A, AGL51, NRPB3, AT3G10590, NRPB2, AGL43, NRPD2A,
NAC093, GTF2H2, AT4G11560, NAC049, MYB22, TGA3, AT4G36590, BEH4, AT1G49010, AT3G05860, AT2G13985, NAC024, NRPB6B, AGL98, AHBP-1B, MYB121, AT1G35890, AT3G49000, AT1G17310, TGA1, MYB31, GRF3, NAC063, AT5G05090, AT2G42725,
MYB42, NAC036, AT4G37435, AT5G42325, AT3G61420, AT1G19000, RPC14, AT3G43990, AGL56, AT1G02210, BEH2, RAS1, AT1G60340, AT2G02060, AT4G04580, AGL50, NRPB6A, HIRA, AT1G60240, TFIIS, NAC023, AT4G21010, MYB45, ALY3, AT3G04410,
AT5G49420, AT3G25940, PAN, AT5G56840, AGL54, MYB112, RPB5E, AT1G48150, AT4G20340, NRPB11, AT1G75670, MYB85, AT4G04025, NRPD7, GRF6, AT5G25520, NRPB5, RPAC43, AT4G09450, MAF4

Genes annotated directly: involved in, IEA; IBA (5):
NRPC1, NRPD1A, NRPD1B, rpoC1, rpoC2

Shown not to apply (1):
- ATG2: involved in, IDA PMID:15689342

Further genes annotated to more specific terms (184):
AT4G25180, AT4G10680, LSH1, EER5, AT5G26760, TAF7, AT1G80745, NRPB4, B160, ABH1, LSH4, KEA2, AT1G53200, XPB1, TAFII21, CAK4, DG1, BNS, AT5G59230, AT1G31240, PTAC2, AT2G34210, CFM3B, PTAC12, SIGF,
AT1G59453, FIE, AT1G75510, TAFII59, HAF2, FLN2, GTB1, KEA1, TOR, AT5G08565, ELF7, VIP4, TAF11b, CDKD1;1, AT5G46030, AT3G09360, SRS7, MEE12, TZP, AT1G42615, SIG4, AT1G71080, TAF4, AT1G49520, TBP2,
AT4G26370, AT3G27100, AT3G57370, AT1G63210, WDR5a, CDKD1;3, EER4, LSH3, AT4G37860, AT5G38050, AT5G43620, AT1G59470, AT3G54500, MDA1, AT5G62950, CYCH;1, AT3G15420, SIG2, chr31, RFC3, TBP1, AT1G05910, AT3G12320, LSH8, TAF4B,
HAF01, AT1G62886, AT3G49410, AT1G07480, WDR5b, AT5G23710, AT3G02160, PHP, HAG1, AT2G22720, AT4G01590, BSM, LSH7, TAF13, AT4G17020, AT1G71730, RAP74, AT4G30825, AT3G10330, AT3G15120, ELF8, LSH2, AT2G41550, AT4G35540, AT5G64170,
SIGE, PTAC15, emb2738, UVH6, PTAC7, AT1G30455, NOF1, PTAC14, CLF, KTF1, AT1G17680, TAF5, CHR38, FLN1, EIF3E, AT2G34750, TAFII15, AT1G59077, PTAC5, AT5G06980, TAF2, SIGC, AT4G24440, SPT42, pBRP2,
AT5G19490, RHON1, NF-YC11, AT1G18340, AT3G52270, XPB2, AT3G18310, TAF11, EMF1, AT4G14520, LSH6, TAF8, HBI1, AT3G49400, AT4G35685, AT4G18740, SIEL, SPT16, AT2G45100, LSH9, AT1G59460, PEP, LSH5, AT1G30590, HB23,
GTA2, AT5G50940, SRD2, CHR42, PTAC6, AT1G17450, TFIIB, PBRP, LSH10, AT5G24450, AT2G39240, AT1G58766, PCFS4, AT1G07470, SIGA, AT3G55240, TAF6B, AT5G09380, AT2G42780, TAF12, EMB1895, AT5G15570, AT2G36480, AT1G12400, PTAC13,
CBP20, AT3G28956, AT1G19485, AT4G39160, DCL4, MEE65, AT3G19080, NRPD4, AT1G66500
